Organism: Homo sapiens
Source: GeneSigDB
Tissue: Breast
Study organism: Human
Platform: Custom cDNA Array
Source paper: PMID 17555561, Table11

Genes (1052):
AASDH, ABCA3, ABCB4, ABCC13, ABCC5, ABCE1, ABHD14B, ABHD5, ABL1, AC004381.6, AC011333.1, AC013461.1, AC022311.1, AC024575.1, AC090579.1, AC104066.1, AC113607.2, ACAP1, ACKR2, ACOX2, ACY1, ADAM15, ADAMTSL5, ADCY1, ADGRB2,
ADGRF3, ADGRF4, ADGRG1, ADGRG2, ADGRL1, ADH1A, ADIPOR2, ADM2, ADORA1, ADRM1, AFF3, AGR2, AGTR1, AGTRAP, AHCYL2, AKR7A2, AKT1S1, AKT2, AL928654.7, ALAS2, ALDH1A3, ALG3, ALMS1, ALPP, ANGEL2,
ANKEF1, ANKRD12, ANKRD17, ANKRD39, ANKRD42, ANKS3, ANXA9, AOPEP, AP000459.4, AP1M2, AP1S1, AP2B1, AP5S1, APH1A, APLP1, APOO, APRT, AR, ARFGEF3, ARFIP2, ARFRP1, ARHGAP11B, ARHGAP21, ARHGDIA, ARHGEF12,
ARHGEF26, ARIH1, ARL3, ARPP19, ARSA, ASB9, ASCC1, ASF1B, ASRGL1, ATAD2, ATAD5, ATF7, ATRX, AURKA, AZGP1, B4GALT2, BABAM2, BACC1, BAD, BAIAP2L2, BAIAP3, BAZ2B, BCAN, BCHE, BCKDHA,
BCL2L10, BCL7A, BCO1, BDH1, BHMT2, BIRC5, BIRC6, BMP2K, BMP8A, BMPR1A, BOK, BOLA2, BORCS5, BPNT1, BRCC3, BRD4, BRWD1, BRWD3, BSCL2, BSPRY, BTBD7, BUB1, BZW1, C10orf53, C10orf95,
C11orf24, C17orf107, C1orf74, C4B-AS1, C9orf153, CA11, CABIN1, CADM4, CALM1, CAMK2D, CARD10, CARM1, CASP8, CASR, CCDC120, CCDC170, CCDC180, CCDC186, CCDC28A, CCDC68, CCHCR1, CCL13, CCL18, CCNB2, CCND1,
CCNL2, CD151, CD2AP, CD320, CD53, CD5L, CD96, CD99P1, CDC20, CDC42, CDC42EP1, CDH10, CDK1, CDK16, CDK2AP2, CDK5, CDKN1B, CDKN3, CELF4, CENPV, CEP112, CEP126, CEP135, CEP85, CFAP100,
CHCHD5, CHD8, CHDH, CHEK1, CHRNA5, CHSY1, CHURC1, CIAO3, CISH, CIT, CIZ1, CLCN2, CLDN15, CLSTN1, CLSTN3, CLTC, CMKLR2, CMSS1, CNKSR3, CNNM2, CNNM3, CNPY2, CNTN3, CNTNAP2, COBL,
COG4, COG7, COL28A1, COL9A1, COMT, COQ10A, COQ8B, COQ9, CORO2A, COX6C, CPEB4, CR1, CRADD, CREB1, CREM, CRLF3, CRTC1, CS, CSF1, CSNK1E, CTBP2, CTSV, CUEDC1, CYB561, CYLC2,
CYP19A1, CYP24A1, CYP2B6, CYTH2, DAPK2, DBNDD2, DBP, DCAF8, DCP2, DDB2, DDRGK1, DDX46, DEAF1, DEFB129, DELEC1, DENND1C, DENND5B, DGAT1, DGKH, DHCR7, DHRS13, DHX29, DIAPH3, DICER1, DIXDC1,
DKK1, DLGAP1, DNAJC2, DNAJC28, DNAJC3, DNAL4, DNALI1, DNASE2, DNER, DNPH1, DOCK5, DOK6, DPCD, DPM2, DPM3, DPY19L2P2, DPYSL5, DRC4, DRC7, DST, DTL, DTNB, DUSP14, DUSP26, DVL1,
DYNC1I1, DYNC2I2, DYRK1A, E2F1, E2F2, E2F8, EBP, EDC3, EEF1A1, EFR3B, EIF4G1, ELOVL2, EMC6, EML2, EML5, ENAM, ENTPD4, ENTREP3, EPB41, EPHX1, ERGIC1, ERGIC2, ETNK2, EVPL, EXTL3,
FA2H, FADS2, FAF2, FAM114A1, FAM131B, FAM167A, FAM219B, FANCF, FAS, FBRS, FBXO5, FGD3, FGFR1, FHDC1, FKBP4, FKBP5, FLACC1, FMO4, FOSB, FOXO3, FOXP1, FPGS, FRY, FRYL, FURIN,
FUS, FZD10, G6PC3, GAB2, GAMT, GANAB, GARNL3, GATA1, GCAT, GCDH, GDI1, GEMIN8, GFRA1, GFRA2, GFUS, GGCX, GGN, GINS2, GIPC1, GIT1, GLB1L2, GLS2, GLUD1, GNA11, GNAS,
GNB1L, GNB2, GOLGA2P5, GOLGB1, GPLD1, GPR132, GREM1, GRK5, GSTZ1, GTF2H5, GTF2IRD1, H1-0, H2AZ2, H2BC5, HAGH, HAUS1, HAUS2, HBB, HDHD3, HECTD1, HELLS, HES6, HEXIM2, HGFAC, HIGD1A,
HJURP, HK1, HM13, HMGA1, HMGA2, HMMR, HNRNPD, HNRNPUL1, HOMER2, HOOK1, HS2ST1, HS3ST2, HSD11B2, HSD3B2, HSPBP1, HYAL2, HYCC1, IBA57, IFFO1, IFNAR1, IFT122, IGF1R, IGFLR1, IGSF9, IL17RB,
IL17RE, IMPDH1, INIP, INO80B, INSR, INTS2, IP6K2, IPO13, IQGAP2, ITGAL, ITPK1, ITPKC, ITPR2, IVD, JAKMIP2, JARID2, JCAD, JMJD8, JUNB, JUP, KAT6A, KCNC1, KCNJ10, KCNJ6, KCNK15,
KCNK6, KDM4B, KDM5C, KEAP1, KIAA1143, KIF14, KIF20B, KIF4A, KIF6, KIFC1, KLB, KLF12, KLHL42, KLHL8, KLK11, KLK13, KTN1, LAMB1, LETM1, LFNG, LGR5, LIAT1, LIG1, LIMCH1, LINC00472,
LIPC, LLGL2, LMBRD2, LMLN, LMNB1, LRBA, LRP5, LRRC20, LRRC61, LRRC74A, LRRK1, LRRN2, LRTOMT, LTBP1, LTBR, LTO1, LUC7L2, LY6E, LYST, LZTFL1, MAD2L1, MAK, MALL, MAMDC2, MAML3,
MAN2B1, MAN2B2, MAP1S, MAP3K8, MAP4K2, MAP4K3, MAPK11, MAPK3, MAPKAPK3, MAPT, MARK2, MARK4, MARVELD2, MAST2, MAST3, MAST4, MAX, MBD3, MBOAT7, MCMBP, MCRS1, MDC1, MED8, MELK, MEPCE,
METTL15, MEX3A, MGAT4A, MICAL2, MIIP, MKI67, MLANA, MLF2, MLKL, MOB3A, MOB4, MOSMO, MPND, MPV17L2, MR1, MREG, MRI1, MRPL28, MRPL39, MRPL49, MRPS18B, MSI2, MSMB, MTCL2, MTMR2,
MTMR3, MTMR8, MTPAP, MVK, MYBL2, MYLK, MYO5A, NAA40, NAA60, NAAA, NAB2, NACC1, NALF2, NAPEPLD, NAT8, NCAPG2, NCAPH, NCOR1, NDC1, NDST1, NDUFAF7, NDUFS8, NDUFV2, NECAB3, NECTIN1,
NECTIN2, NEDD4L, NEFL, NEK7, NFASC, NFATC3, NFIX, NFKBIL1, NFYA, NHERF1, NHSL3, NIBAN1, NINJ1, NIPAL2, NIPBL, NIPSNAP1, NKAIN1, NME9, NMT2, NOP14-AS1, NOP16, NOS1, NOXRED1, NPR3, NR1H2,
NR4A2, NRDC, NRSN2, NSMF, NSUN6, NT5M, NUDT13, NUP210, NUP58, NUSAP1, OGDH, OGFOD1, OIP5, OLFM1, OLFM2, OTUD3, P3H4, P4HTM, PABIR3, PABPN1, PACSIN1, PAEP, PAFAH1B1, PAFAH1B3, PAGR1,
PALM2AKAP2, PANK2, PARD3, PARD6A, PARK7, PARP6, PARS2, PATZ1, PAXIP1, PCBP2, PCBP3, PCBP4, PCDHA6, PCED1B, PCLAF, PCYOX1, PCYT2, PDE11A, PDE4DIP, PDGFB, PDK1, PDPK1, PDSS2, PDXP, PDZK1,
PEX26, PGAM1, PGAP2, PGAP3, PGBD3, PGP, PGS1, PHAX, PHC2, PHF11, PHF20L1, PHF21B, PHYKPL, PIAS2, PIGQ, PIK3R2, PIPOX, PKP4, PLA2G12A, PLAT, PLCD4, PLEKHG4B, PLIN5, PLPBP, PLXNB1,
PMM1, PMVK, POFUT1, POLE, POLE3, POLL, POLR1G, POLR2E, POMGNT1, POMT2, PPBP, PPIP5K1, PPP1CA, PPP1CB, PPP1R16A, PPP1R35, PPP2R2A, PPP2R2D, PPP2R5B, PPP4C, PPT2, PRC1, PREX1, PRKACA, PRKDC,
PRKG1-AS1, PRLR, PRMT2IP, PRPF38B, PRR7, PRRC1, PRRC2A, PRXL2B, PSME4, PSRC1, PTBP2, PTGER3, PTHLH, PTOV1, PTPRJ, PUF60, PUM1, PVT1, PYCR3, QDPR, R3HDM1, R3HDM4, RAB1B, RAB36, RAB4B,
RABAC1, RABEP1, RABIF, RABL6, RACGAP1, RAD51AP1, RAD54L2, RALGAPB, RALY, RANGAP1, RAP1GAP, RAPGEF6, RASIP1, RBBP4, RBBP8, RBCK1, RBFOX1, RBL2, RBM15, RBM24, RBM26, RBM27, RBM48, RBM4B, RCC1,
RCC1L, RCL1, REEP6, RFC5, RFPL1, RFX1, RGP1, RGS12, RGS6, RGS9, RHOF, RIMS4, RIPPLY1, RMC1, RMND5B, RNASEH2A, RNF13, RNF167, RNF17, RNPS1, ROBO2, ROM1, RORC, RP11-129B22.5, RP11-141A19.1,
RP11-217E22.2, RP11-252P19.1, RP11-256L11.1, RP11-36N20.1, RP11-90D4.2, RP2, RP3-332B22.1, RPL32, RPP21, RPRD2, RPS27A, RPS4Y1, RPS6KB2, RPUSD1, RRAGC, RRM2, RRP12, RSL1D1, RSL24D1, RSPH6A, RTKN, RTKN2, RTN2, RUSF1, S100A14,
SACK1D, SAFB2, SAMD1, SAPCD2, SCAMP2, SCAMP3, SCAMP4, SCFD2, SCMH1, SCN2A, SCNN1A, SEC14L1, SEC22C, SEH1L, SEMA3F, SEMA6A, SEPTIN11, SEPTIN9, SERF1A, SERPINA5, SEZ6L2, SF3B4, SFXN2, SFXN5, SGF29,
SGK3, SGTA, SH3BP2, SH3GL1, SH3GLB2, SHARPIN, SHBG, SHPK, SIAH2, SIGMAR1, SLC11A1, SLC16A6, SLC20A1, SLC22A12, SLC22A17, SLC22A7, SLC25A22, SLC25A25, SLC25A37, SLC26A2, SLC27A5, SLC29A3, SLC35A1, SLC35A3, SLC35E1,
SLC35G6, SLC39A1, SLC39A11, SLC39A4, SLC41A2, SLC4A2, SLC52A1, SLC60A1, SLC60A2, SLC6A17, SLC75A1, SLCO1C1, SLITRK2, SMG1, SMPDL3B, SMYD5, SNAP47, SNAPC2, SNCA, SNRK, SNRNP40, SNRPN, SNTG2, SOX13, SPACA1,
SPATA31J1, SPC25, SPRYD3, SPSB1, SPTAN1, SPTBN5, SPTLC2, SPTY2D1, SRC, SRCAP, SRM, ST14, ST6GALNAC5, ST8SIA2, STARD10, STAU2, STC1, STC2, STK11IP, STK24, STK32C, STON2, STRIP2, STX5, STXBP6,
SULT1A1, SULT1A4, SULT4A1, SUMF2, SUN2, SUPT7L, SVIL, SYCE2, SYNGR1, SYNGR2, SYT1, SYT7, SYTL5, TAB2, TAF1, TAF4, TAF4B, TAF6, TAF8, TAGLN2, TANC2, TASOR2, TAT, TBC1D10B, TBC1D5,
TBC1D9, TBCB, TBX19, TCF20, TCF7L2, TCIRG1, TCP10L, TEAD4, TENT2, TERT, TESMIN, TEX14, TEX30, TFAM, TFAP2C, TFF1, TFF3, TFPI, TGFB2, TGS1, THAP4, THNSL1, THSD4, THSD7A, THTPA,
TIGD5, TIMM13, TIMM17B, TIPE2, TJP1, TJP3, TLCD1, TLCD3B, TMEM134, TMEM154, TMEM161A, TMEM214, TMEM219, TMEM25, TMEM63C, TMEM97, TMPRSS5, TNRC6B, TOM1, TOMM40, TOP2A, TOR1AIP2, TPRN, TRABD, TRAF2,
TRAPPC4, TRAPPC9, TRIM3, TRIM73, TRMT2B, TRUB2, TSC22D4, TSFM, TSLP, TSPAN5, TSPYL1, TSR3, TTC22, TTC3, TTF1, TTK, TTPAL, TULP4, TXLNA, UBE2C, UBE2D3, UBE2E2, UBE2G2, UBE2T, UBE3C,
UBL3, UBR2, UFM1, UHMK1, ULK1, UNC119, UPF2, USO1, USP13, USP27X, USP31, UTP23, UXS1, VASP, VEGFD, VEZF1, VNN3P, VPS13B, VPS36, VPS37B, VSTM4, WDR19, WDR20, WDR26, WDR33,
WDR90, WNT3, WWOX, XKR6, XRCC1, XTBD1, YIPF5, YPEL4, YTHDC1, YWHAE, ZBTB20, ZBTB7B, ZC3H11A, ZC3HAV1L, ZCCHC10, ZCCHC24, ZFPM2, ZFTRAF1, ZHX2, ZMYND8, ZNF10, ZNF138, ZNF148, ZNF195, ZNF212,
ZNF226, ZNF264, ZNF280D, ZNF324B, ZNF347, ZNF37BP, ZNF385C, ZNF451, ZNF468, ZNF501, ZNF562, ZNF569, ZNF576, ZNF594, ZNF613, ZNF667, ZNF692, ZNF703, ZNF764, ZNF821, ZNF827, ZNF83, ZNF85, ZNFX1, ZNRF3,
ZSCAN9, ZWINT

Signature: Breast_Mackay07_1264GenesDownRegulated
Table 1. Genes Down-regulated by AI Treatment                                       
